Transcription factor: FOXP3 (forkhead box P3)
Species: Homo sapiens
Database: ChEA3 tissue library, all tissues
Content: genes co-expressed with the factor in samples of this tissue

Co-expressed genes (300):
TRAV20, TRAV38-2DV8, TRBV10-3, CD28, CD6, CD5, CTLA4, CD3E, CARMIL2, ITK, NLRC5, ARHGEF1, ETS1, TMC8, HAPLN3, ZAP70, TRBV7-8, TRBV4-2, TRAV12-1, RASAL3, IKZF1, DGKA, CD247, TNFRSF4, ARHGAP45,
MLLT6, CARD11, TAGAP, CYTH1, JAK3, TRBV5-4, TNFRSF25, TMC6, AKNA, CCR4, SPOCK2, RASSF5, ZBED2, PRKCH, UBASH3A, KLF2, TRBV4-1, TRAV1-2, HLA-A, TAP1, TRBV7-2, DENND1C, CISH, ANO9, RASGRP2,
CORO1A, ACAP1, TCF7, RAC2, EVL, CSK, CD7, FMNL1, PIK3CD, PIK3IP1, TBC1D10C, SIGIRR, RP11-1094M14.8, SUN2, HLA-B, PCED1B, ARHGAP30, SH3BP1, REN, TRBV15, RUNX3, IL16, ARHGAP4, GIMAP5, IL10RA,
EEIG1, NLRC3, DEF6, WIPF1, ATP8B2, BTN3A1, CCDC88C, RNF166, EML3, LRCH4, ITGAL, NLRP1, BTN3A3, CD4, CYLD, GBP2, CCDC88B, CORO7, TRAF3IP3, RAB43, TIGIT, PSD4, GRK2, JUNB, GRK6,
UBALD2, PSTPIP1, BICDL1, LAT, GPSM3, IL2RG, TRAV12-3, GIMAP1-GIMAP5, FYN, TRAC, NOP53, PDCD1, RP11-294C11.5, RNF44, SELPLG, PBXIP1, RPL28, ICOS, LCP2, PACS1, FGD3, SEPTIN1, RASA3, CCR8, STAT5B,
HCLS1, CRTC2, RELB, P2RY8, IRF1, METTL13, CYTIP, FBRS, CDC42SE1, BTG1, TRBC2, TPT1, TMEM63A, TMSB4XP6, TLE5, TNFRSF14, PARP10, STAT6, GIMAP8, ZC3H12D, GSTK1, ARID5A, P2RY10, LIMD2, MAP4K1,
HLA-E, NBEAL2, FLT3LG, SMAP2, HECA, WAS, GVINP1, TYK2, PRKD2, HDAC7, SLAMF6, TRAV21, ABCA7, TGFB1, TRAV8-4, DENND2D, CCR12P, FCMR, SAP25, SF1, PPM1M, LEF1, RASGRP1, CTD-2207O23.3, IRF3,
SETD1B, MYO1G, TRABD, KLF13, LIME1, STK4, NFATC2, TRBC1, JUND, SBNO2, CCR7, CD27, SH2D2A, FURIN, UNC13D, GMIP, FOSB, KMT2B, TRBV19, ATP2A3, TNFAIP3, CD48, CACNA1I, KIF21B, RGS14,
ARHGAP9, TRAV30, CDC25B, RGS1, STAT1, TMEM256-PLSCR3, DOCK10, ABHD17A, IL2RB, PPP6R1, IL4R, TRAPPC14, PIM3, DENND4B, ENGASE, IL2RA, TRAV8-2, ARHGEF18, IL21R, GPRIN3, LENG8, TBC1D4, PARP12, SKAP1, CASP8,
GIMAP1, HLA-C, ARHGAP25, BCL11B, RPL10, IRF9, APBB1IP, CDKN1B, PLK3, ADGRE5, CCND3, CASP1P2, OR2I1, B2M, JADE2, LDLRAP1, TECPR1, LRRC8C, BCL3, CHD3, FAM78A, SIPA1, KLHDC7B, SEMA4D, CD53,
PASK, GPR174, IPCEF1, TRIM22, LCK, R3HDM4, CTB-133G6.1, PTPRC, APOL6, FAM53B, RBL2, PPP1R16B, S1PR4, PLCB2, SIRPG, ARRB2, TRBV13, SLFN5, IL32, AL162151.3, PGGHG, KDM2A, GZMM, PIK3R5, XPO6,
CLEC2D, ARHGAP27, RP11-686D22.10, ISG20, RHOH, SYTL3, SATB1, SEPTIN9, KCNAB2, TMEM259, OXNAD1, ARL4C, DOK2, NPM1P43, GIMAP6, MED15, IL27RA, FBRSL1, USP36, CSNK1G2, NUP210, TRBV7-3, TRAV26-1, TRIM14, ICAM3
